GO term: interleukin-18 binding
Species: Macaca mulatta
Database: Gene Ontology annotations
Description: Binding to interleukin-18.
Identifier: GO:0042007
Synonyms: IL-18 binding
Parent terms: is a cytokine binding
Aspect: molecular function
Evidence codes: IBA biological aspect of ancestor; IEA electronic annotation

Genes annotated directly (2):
- IL18BP (interleukin 18 binding protein): enables, IBA; IEA
- IL18R1 (interleukin 18 receptor 1): enables, IEA
